Organism: Homo sapiens
Source: Enrichr library PFOCR Pathways 2023
Set type: genes read from a pathway figure of a published paper
Resource: https://pfocr.wikipathways.org/

Genes (11):
IL6, CXCL3, IL4, IFNG, IL22, CCL12, IL10, CD4, IL22B, CXCL2, CCL2

Gene list: PMC7485092 F2
Study: PMC7485092
